Organism: Homo sapiens
Source: MSigDB 2026.2.Hs, GO biological process

Members (9):
CD3D, CD3E, CD3G, FOXN1, NFATC3, PTPN2, SHH, TOX, ZAP70

Gene list: GOBP_POSITIVE_THYMIC_T_CELL_SELECTION
positive thymic T cell selection
Exact source: GO:0045059
